Gene list: rpe
Organism: Homo sapiens
Source: Harmonizome dataset GeneRIF Biological Term Annotations
Set type: biological term
Association: gene-biological term associations from literature-supported statements describing functions of genes
Measurement: association by literature curation
ribulose-5-phosphate-3-epimerase.  (NCBI Entrez Gene Database, 6120)

Genes (81):
ABCA4, ABL1, AHR, ANGPTL4, APOA1, APP, AQP3, ATF4, BCL2L1, C1QTNF5, C3, CARM1, CDKN1B, CEBPB, CFH, CFHR1, CFTR, CLU, CNTF, CRYAB, CSNK2A1, CST3, CTNNB1, DCT, F2R,
FLT1, GHRL, GHSR, GJA1, HGF, HIF1A, HMGB1, HPX, HSPA4, IFNG, IGF1, IGFBP5, IL1B, IL6, IL6R, KCNJ13, KDR, LGALS3, MAPK1, MAPK3, MAPK8, MET, MIR146A, MIR146B, MIR204,
MIR211, MIR23A, MIR34A, MITF, MTOR, NF2, NLRP3, ORAI1, ORAI2, ORAI3, OTX2, OXTR, PARK7, PAX6, PDPN, PPARA, PRKCA, PRKCD, PSIP1, RAC1, RPE, RPE65, SCARB1, SERPINF1, SP1,
TLR4, TNF, TP53, TYRP1, UBE2E3, VEGFA
